Acute recurrent pancreatitis
Homo sapiens, DisGeNET, curated associations

UMLS: C0267937
Class: Disease or Syndrome

Associated genes (4):
- CFTR (CF transmembrane conductance regulator): score 0.40; ORPHANET; 2 papers
- SPINK1 (serine peptidase inhibitor Kazal type 1): score 0.40; ORPHANET; 2 papers
- PRSS1 (serine protease 1): score 0.39; ORPHANET; 2 papers
- CTRC (chymotrypsin C): score 0.30; ORPHANET; 2 papers
